Specific Learning Disability
Homo sapiens, Harmonizome dataset DisGeNET Gene-Disease Associations

Impairment of certain skills such as reading or writing, coordination, self-control, or attention that interfere with the ability to learn. The impairment is not related to a global deficiency of intelligence. (Human Phenotype Ontology, HP_0001328)

Link: https://www.disgenet.org/browser/0/1/0/C4025790
Set type: disease
Association: gene-disease associations curated from genetic association studies
Measurement: genetic association by data aggregation from genome-wide association and other genetic association studies

Genes (157):
ACTB, ACTG1, AFF2, ALDH18A1, AMER1, ARVCF, ARX, ATP5F1D, ATP7A, AUTS2, B3GALNT2, B3GNT1, BBS1, BLM, CCDC28B, CDC45, CDC6, CDT1, CHSY1, CKAP2L, COL4A1, COMT, COQ2, COX7B, CRPPA,
DAG1, DCC, DGCR2, DGCR6, DGCR8, DIS3L2, DMD, DNAJC21, DNAL4, DVL1, DVL3, DYRK1A, EFL1, EHMT1, ESS2, FARSB, FKRP, FKTN, FLT4, FOXP2, FZD2, GABRG2, GHR, GJB2, GJC2,
GLUD1, GMNN, GNPTAB, GP1BB, GRIA3, GRIN2A, HAL, HCCS, HDAC8, HERC2, HINT1, HIRA, HMGA2, IFNG, INPP5K, IRF6, JAG1, JMJD1C, KAT6B, KCNA1, KIF11, KIFBP, LARGE1, LAS1L, LEMD3,
LTBP4, MAGEL2, MAP2K2, MBTPS2, MICU1, MKRN3, MRE11, MSX1, MTOR, MYCN, MYO5A, NDN, NDUFB11, NECTIN1, NF1, NPAP1, NSD1, NTN1, ORC1, ORC4, ORC6, PDE4D, PHIP, PIEZO2, PIGH,
POMGNT1, POMGNT2, POMK, POMT1, POMT2, PRKAR1A, PRNP, PRRT2, PTDSS1, PTPN11, RAD51, RBMX, RNF168, RPS6KA3, RREB1, RXYLT1, SBDS, SC5D, SEC24C, SIL1, SIX6, SLC25A15, SLC2A1, SLC2A10, SMAD4,
SMARCA2, SMPD1, SNRPN, SOX2, SPART, SPG11, SPG7, SPRED1, SRP54, SRPX2, SYN1, TBX1, TCF4, TCTN3, TERT, TINF2, TMEM94, TP63, TRIO, TSC1, TSC2, TUBB2B, TUBB4A, TWNK, UBE3B,
UFD1, VEGFC, WAS, WIPF1, WNT5A, YY1AP1, ZFYVE26
